Organism: Homo sapiens
Source: Enrichr library Rare Diseases GeneRIF Gene Lists
Set type: genes associated with a disease
Resource: https://www.ncbi.nlm.nih.gov/gene/about-generif

Genes (12):
- BMP4 (bone morphogenetic protein 4)
- COL4A1 (collagen type IV alpha 1 chain)
- FLNA (filamin A)
- FOXC2 (forkhead box C2)
- GCDH (glutaryl-CoA dehydrogenase)
- GPSM2 (G protein signaling modulator 2)
- HOXD4 (homeobox D4)
- SLC12A2 (solute carrier family 12 member 2)
- SOX2 (SRY-box transcription factor 2)
- SPAST (spastin)
- TYMS (thymidylate synthetase)
- WWOX (WW domain containing oxidoreductase)

Gene set: Arachnoid cysts
